GCM1
Homo sapiens, miEAA, miRTarBase mature

microRNAs (23):
hsa-miR-1247-3p, hsa-miR-1827, hsa-miR-1910-3p, hsa-miR-19b-3p, hsa-miR-2467-3p, hsa-miR-3612, hsa-miR-371a-5p, hsa-miR-377-5p, hsa-miR-4252, hsa-miR-4257, hsa-miR-4537, hsa-miR-455-3p, hsa-miR-515-5p, hsa-miR-6086, hsa-miR-6499-3p, hsa-miR-650, hsa-miR-6511a-5p, hsa-miR-6516-5p, hsa-miR-652-3p, hsa-miR-6715a-3p, hsa-miR-6715b-3p, hsa-miR-6789-3p, hsa-miR-888-5p
